Organism: Homo sapiens
Source: miEAA, GO Annotations indirect mature

microRNAs (1):
- hsa-miR-335-5p

microRNA set: regulation of angiotensin metabolic process (GO:0060177)
